Organism: Homo sapiens
Source: LncTarD

Negatively regulated targets (1):
- miR-143-3p: Neuroblastoma, sponge, cell proliferation(+);Notch signaling pathway(+); PMID 27263970

Regulator (lncRNA or gene): LncND (transmembrane protein 18)
